Organism: Mus musculus
Source: Alliance of Genome Resources curated wild-type expression
Aspect: anatomical structure

Genes expressed here (17):
- Cfap157 (cilia and flagella associated protein 157): (TS26, RT-PCR) PMID:27965440
- Cxcl12 (C-X-C motif chemokine ligand 12): (TS24, RNA in situ) PMID:23727298
- Dipk2a (divergent protein kinase domain 2A): (TS28, RT-PCR) PMID:18651652
- Dlx3 (distal-less homeobox 3): (TS24, northern) PMID:7893603
- Foxj1 (forkhead box J1): (TS26, RT-PCR) PMID:27965440
- Gli1 (GLI-Kruppel family member GLI1): (TS27, RT-PCR) PMID:22178118; (TS28, RT-PCR) PMID:22178118
- Gli2 (GLI-Kruppel family member GLI2): (TS28, RT-PCR) PMID:22178118; (TS27, RT-PCR) PMID:22178118
- Gli3 (GLI-Kruppel family member GLI3): (TS28, RT-PCR) PMID:22178118; (TS27, RT-PCR) PMID:22178118
- Krt76 (keratin 76): (TS28, knock-in reporter) PMID:25340345
- Ltbp2 (latent transforming growth factor beta binding protein 2): (TS24, RNA in situ) PMID:9427531
- Mxd1 (MAX dimerization protein 1): (TS26, RNA in situ) PMID:7896882
- Prkar2a (protein kinase, cAMP dependent regulatory, type II alpha): (TS24, RNA in situ) PMID:8794865
- Rxrg (retinoid X receptor gamma): (TS24, RNA in situ) PMID:8199055
- Serpine2 (serine (or cysteine) peptidase inhibitor, clade E, member 2): (TS24, RNA in situ) PMID:8306878
- Sparc (secreted acidic cysteine rich glycoprotein): (TS27, RNA in situ) PMID:2440898
- Tbx22 (T-box 22): (TS28, RT-PCR) PMID:12666195
- Trps1 (transcriptional repressor GATA binding 1): (TS27, northern) PMID:11285235

Structure: snout
Identifier: EMAPA:32806
Parent terms: part of face
